# SP4 (Sp4 transcription factor)

Organism: Homo sapiens
Source: TFLink, small-scale evidence

Targets (15):
- CDKN1A (cyclin dependent kinase inhibitor 1A): chromatin immunoprecipitation assay, inferred by curator [GTRD, TRED]; PMID 27924024, 17202159
- RELA (RELA proto-oncogene, NF-kB subunit): chromatin immunoprecipitation assay, inferred by curator [GTRD, ReMap, TRRUST]; PMID 29087512, 20538607, 29126285, 27924024
- NFKB1 (nuclear factor kappa B subunit 1): inferred by curator [TRRUST]; PMID 20538607, 29087512
- ASS1 (argininosuccinate synthase 1): chromatin immunoprecipitation assay, inferred by curator [GTRD, TRRUST]; PMID 19934275, 29087512, 27924024
- MAOB (monoamine oxidase B): inferred by curator [TRRUST]; PMID 29087512, 11259630
- KDR (kinase insert domain receptor): chromatin immunoprecipitation assay, electrophoretic mobility shift assay, inferred by curator [GTRD, HTRI, ReMap, TRRUST]; PMID 29126285, 16678129, 29087512, 27924024, 16574784, 22900683
- GABRA4 (gamma-aminobutyric acid type A receptor subunit alpha4): inferred by curator [TRED]; PMID 17202159
- FGFR3 (fibroblast growth factor receptor 3): chromatin immunoprecipitation assay, inferred by curator [GTRD, ReMap, TRRUST]; PMID 29126285, 29087512, 22334592, 27924024
- BIRC5 (baculoviral IAP repeat containing 5): chromatin immunoprecipitation assay, inferred by curator [GTRD, ReMap, TRRUST]; PMID 29126285, 29087512, 22334592, 27924024
- YY1 (YY1 transcription factor): chromatin immunoprecipitation assay, inferred by curator [GTRD, ReMap, TRRUST]; PMID 22553354, 29087512, 29126285, 27924024
- GPD2 (glycerol-3-phosphate dehydrogenase 2): chromatin immunoprecipitation assay, inferred by curator [GTRD, TRED]; PMID 27924024, 17202159
- PDE6B (phosphodiesterase 6B): chromatin immunoprecipitation assay, inferred by curator [GTRD, TRED, TRRUST]; PMID 17202159, 11438531, 29087512, 27924024
- ERBB2 (erb-b2 receptor tyrosine kinase 2): chromatin immunoprecipitation assay, inferred by curator [GTRD, ReMap, TRRUST]; PMID 22553354, 29087512, 29126285, 27924024
- CCND1 (cyclin D1): chromatin immunoprecipitation assay, inferred by curator [GTRD, ReMap, TRED, TRRUST]; PMID 29126285, 27924024, 17202159, 29087512, 22334592
- ABCA2 (ATP binding cassette subfamily A member 2): chromatin immunoprecipitation assay, inferred by curator [GTRD, ReMap, TRED]; PMID 29126285, 27924024, 17202159
